Organism: Homo sapiens
Source: Probes & Drugs

Targets (7):
- CALML3 (calmodulin like 3): biochemical pActivity 5.03
- LMNA (lamin A/C): biochemical pActivity 4.45
- MAOA (monoamine oxidase A): inhibitor; biochemical pActivity 4.34
- MAOB (monoamine oxidase B): inhibitor; biochemical pActivity 7.0; cellular pActivity 4.77
- PTGS1 (prostaglandin-endoperoxide synthase 1): biochemical pActivity 5.09
- SDHA (succinate dehydrogenase complex flavoprotein subunit A): biochemical pActivity 5.09
- SKA: biochemical pActivity 6.01

Compound: LINEZOLID
